ionic stress resistance: decreased (lithium chloride)
Candida albicans SC5314, Candida Genome Database phenotype annotations

Parent terms: is a ionic stress resistance: decreased

Genes whose perturbation gives this phenotype (5):
- TUP1 (chromatin-silencing transcriptional regulator): null, homozygous diploid, systematic mutation set, severely sensitive PMID:20041210
- GZF3 (Gzf3p): null, homozygous diploid, systematic mutation set, strongly sensitive PMID:20041210
- NDT80 (transcription factor): null, homozygous diploid, systematic mutation set, strongly sensitive PMID:20041210
- RIM101 (alkaline-responsive transcriptional regulator): null, homozygous diploid, systematic mutation set, severely sensitive PMID:20041210
- SCH9 (serine/threonine protein kinase): null, homozygous diploid, classical genetics PMID:20345900
